# PE(18:4(6Z,9Z,12Z,15Z)/18:2(9Z,12Z))

Organism: Homo sapiens
Source: Harmonizome dataset HMDB Metabolites of Enzymes
Set type: metabolite
Association: protein-metabolite associations by manual literature curation
Measurement: association by literature curation

Genes (42):
ATP8A2, PISD, ATP8B2, PEBP1, ATP11A, PLA2G2D, PLD3, PEMT, PLSCR2, ATP11B, PLA2G3, PLD4, ATP10D, ABHD4, SELENOI, PLA2G12B, ATP9A, PLD1, ATP8B1, PLA2G1B, ATP8B4, PLA2G4A, PLSCR1, PLSCR3, ATP10B,
PLA2G2E, PLSCR5, ATP8B3, ATP11C, CEPT1, PLTP, NAPEPLD, PEBP4, PLA2G4B, PLSCR4, PLA2G2F, PLA2G5, PLA2G6, ATP10A, PLD2, PLA2G10, ATP8A1

Link: http://www.hmdb.ca/metabolites/HMDB09192
